Organism: Xenopus tropicalis
Source: Gene Ontology annotations
Aspect: biological process
Evidence codes: IBA biological aspect of ancestor

Genes annotated directly (2):
- dse (dermatan sulfate epimerase): involved in, IBA
- dsel (dermatan sulfate epimerase like): involved in, IBA

Further genes annotated to more specific terms (16):
- chpf2 (chondroitin polymerizing factor 2)
- b3gat2 (beta-1,3-glucuronyltransferase 2)
- chsy3
- xylt2 (xylosyltransferase II)
- chsy1
- pxylp1 (2-phosphoxylose phosphatase 1)
- b3gat1l (beta-1,3-glucuronyltransferase 1 like)
- b3gat1 (beta-1,3-glucuronyltransferase 1)
- gusb (glucuronidase beta)
- chst3 (carbohydrate (chondroitin 6) sulfotransferase 3)
- chpf (chondroitin polymerizing factor)
- csgalnact2
- xylt1 (xylosyltransferase I)
- b3gat3 (beta-1,3-glucuronyltransferase 3)
- chst7 (carbohydrate (N-acetylglucosamine 6-O) sulfotransferase 7)
- csgalnact1

GO term: chondroitin sulfate proteoglycan metabolic process
The chemical reactions and pathways involving chondroitin sulfate proteoglycans, which consist of a core protein linked to a chondroitin sulfate glycosaminoglycan. The chondroitin sulfate chain is composed of the repeating disaccharide unit beta-(1,4)-D-glucuronic acid-beta-(1,3)-N-acetyl-D-galactosamine, the latter of which can be O-sulfated.
Identifier: GO:0050654
Synonyms: chondroitin sulfate proteoglycan metabolism; chondroitin sulphate proteoglycan metabolic process; chondroitin sulphate proteoglycan metabolism
Parent terms: is a proteoglycan metabolic process
Child terms with annotated genes: chondroitin sulfate proteoglycan catabolic process (1); chondroitin sulfate proteoglycan biosynthetic process (15)
